loxapine
Homo sapiens, DSigDB

Evidence: approved drug, ChEMBL activity

Targets (1):
- DRD1 (dopamine receptor D1): Potency 398.1 nM
